# aconitate hydratase activity

Organism: Macaca mulatta
Source: Gene Ontology annotations
Aspect: molecular function
Evidence codes: IBA biological aspect of ancestor; IEA electronic annotation

Catalysis of the reaction: citrate = isocitrate. The reaction occurs in two steps: (1) citrate = cis-aconitate + H2O, (2) cis-aconitate + H2O = isocitrate. This reaction is the interconversion of citrate and isocitrate via the labile, enzyme-bound intermediate cis-aconitate. Water is removed from one part of the citrate molecule and added back to a different atom to form isocitrate.

Genes annotated directly (3):
- ACO2 (aconitase 2): enables, IEA; IBA
- ACO1 (aconitase 1): enables, IBA; IEA
- IREB2 (iron responsive element binding protein 2): enables, IBA

Identifier: GO:0003994
Synonyms: aconitase activity
Parent terms: is a hydro-lyase activity
